Curated Gene Ontology annotations of one organism
Evidence codes: ISS sequence or structural similarity

bacterial-type flagellum basal body (cellular component, GO:0009425)
- flgB (Flagellar basal body rod protein FlgB): located in, ISS

Organism: Yersinia ruckeri
